GO term: glycoprotein endo-alpha-1,2-mannosidase activity
Species: Mus musculus
Database: Gene Ontology annotations
Description: Catalysis of the hydrolysis of the terminal alpha-glucosyl-(1,3)-mannosyl unit from Glc-Man(9)-(GlcNAc)(2) oligosaccharide component of the glycoprotein produced in the Golgi membrane.
Identifier: GO:0004569
Parent terms: is a alpha-mannosidase activity
Aspect: molecular function
Evidence codes: IEA electronic annotation; ISO sequence orthology

Genes annotated directly (1):
- Manea (mannosidase, endo-alpha): enables, IEA; ISO
